ARID4B (AT-rich interaction domain 4B) (part 1 of 5)
Homo sapiens, GTRD 20.06

Method: at least one ChIP-seq meta-cluster of the factor in the promoter, -1000 to +100 bp from the transcription start site

Bound genes (14270):
A1CF, A2M, A2M-AS1, AAAS, AADACP1, AADAT, AAGAB, AAK1, AAMDC, AAMP, AANAT, AAR2, AARS1, AARS2, AARSD1, AASDH, AASDHPPT, AASS, AATBC, AATF, ABALON, ABAT, ABCA1, ABCA15P, ABCA17P,
ABCA2, ABCA3, ABCA4, ABCA5, ABCA7, ABCB10, ABCB6, ABCB7, ABCB8, ABCB9, ABCC10, ABCC12, ABCC2, ABCC3, ABCC4, ABCC5, ABCC6, ABCC6P2, ABCD1, ABCD3, ABCD4, ABCE1, ABCF2, ABCF3, ABCG2,
ABHD1, ABHD10, ABHD11, ABHD12, ABHD13, ABHD14A, ABHD14A-ACY1, ABHD14B, ABHD16A, ABHD17A, ABHD17B, ABHD17C, ABHD2, ABHD3, ABHD4, ABHD5, ABHD6, ABHD8, ABI1, ABI2, ABI3, ABITRAM, ABL1, ABL2, ABLIM1,
ABLIM2, ABLIM3, ABR, ABRAXAS1, ABRAXAS2, ABT1, ABTB1, ABTB2, ABTB3, AC002128.2, AC002310.2, AC002310.4, AC002470.1, AC003101.2, AC003102.1, AC004069.1, AC004156.1, AC004223.2, AC004233.1, AC004233.2, AC004233.3, AC004241.4, AC004471.1, AC004771.3, AC004771.4,
AC004817.3, AC004825.2, AC004832.4, AC004839.2, AC004895.1, AC004908.2, AC005041.3, AC005224.1, AC005229.4, AC005280.1, AC005288.1, AC005329.2, AC005332.1, AC005332.4, AC005342.1, AC005523.1, AC005537.1, AC005540.1, AC005586.2, AC005606.2, AC005614.1, AC005618.1, AC005632.3, AC005696.1, AC005779.2,
AC005785.1, AC005786.2, AC005828.4, AC005920.1, AC005920.4, AC005921.2, AC005972.1, AC005972.3, AC006064.1, AC006157.1, AC006213.2, AC006238.1, AC006449.6, AC006483.2, AC006504.7, AC006960.3, AC007029.1, AC007375.3, AC007493.2, AC007601.2, AC007637.1, AC007663.3, AC007686.3, AC007731.3, AC007780.1,
AC007834.1, AC007881.3, AC007950.2, AC007991.3, AC008406.3, AC008434.1, AC008443.4, AC008522.1, AC008525.2, AC008543.5, AC008572.1, AC008592.2, AC008608.2, AC008667.3, AC008667.4, AC008686.1, AC008734.2, AC008735.2, AC008738.1, AC008750.5, AC008763.1, AC008764.6, AC008897.2, AC008914.1, AC009065.7,
AC009093.4, AC009097.4, AC009126.1, AC009133.2, AC009133.4, AC009163.6, AC009163.7, AC009309.1, AC009403.2, AC009509.2, AC009560.1, AC009570.1, AC009720.1, AC009812.1, AC009902.3, AC009961.1, AC010198.1, AC010205.1, AC010223.1, AC010271.2, AC010319.3, AC010319.5, AC010327.5, AC010335.1, AC010336.2,
AC010336.3, AC010487.3, AC010504.1, AC010547.2, AC010654.1, AC010719.1, AC010761.2, AC010761.5, AC010761.6, AC010907.2, AC010913.1, AC010973.2, AC010976.1, AC010980.1, AC010997.3, AC010997.5, AC011005.4, AC011374.1, AC011445.2, AC011450.1, AC011462.2, AC011466.1, AC011468.5, AC011481.1, AC011731.1,
AC011815.1, AC012306.2, AC012313.9, AC012358.3, AC012366.1, AC012368.1, AC012506.2, AC012615.1, AC012615.4, AC012676.3, AC013394.1, AC013546.1, AC013549.3, AC013565.3, AC015795.1, AC015802.4, AC015802.5, AC015813.1, AC015849.2, AC015912.3, AC015917.2, AC015936.2, AC015967.1, AC016027.1, AC016257.1,
AC016405.2, AC016586.1, AC016722.3, AC016738.1, AC016773.1, AC016831.1, AC016876.3, AC017002.1, AC017083.1, AC017104.1, AC017104.3, AC018653.3, AC018761.2, AC018926.2, AC019131.1, AC019193.2, AC020656.1, AC020656.2, AC020659.2, AC020765.2, AC020891.2, AC020910.5, AC020922.4, AC020931.1, AC020978.4,
AC021016.3, AC021491.4, AC021549.1, AC021594.2, AC022007.1, AC022098.2, AC022098.4, AC022146.2, AC022154.1, AC022364.1, AC022400.4, AC022509.4, AC022511.1, AC022613.2, AC022784.3, AC022916.1, AC023389.1, AC023509.3, AC023790.2, AC024267.6, AC024651.2, AC025048.1, AC025165.4, AC025165.5, AC025259.1,
AC025262.1, AC025283.2, AC025287.2, AC025766.1, AC026191.1, AC026202.2, AC026202.3, AC026401.2, AC026471.1, AC026691.1, AC026803.2, AC027031.2, AC027307.3, AC027601.3, AC027644.3, AC027682.4, AC034102.3, AC034102.6, AC040914.1, AC044849.1, AC048341.2, AC051619.7, AC053503.5, AC055717.2, AC055811.3,
AC063962.1, AC064801.1, AC064807.3, AC064836.3, AC067750.1, AC067930.1, AC068205.2, AC068389.2, AC068418.1, AC068473.5, AC068580.1, AC068675.1, AC068724.1, AC068790.6, AC068831.6, AC068888.2, AC068987.2, AC069185.1, AC073046.1, AC073263.2, AC073283.2, AC073314.1, AC073389.1, AC073655.1, AC073896.4,
AC073957.1, AC074032.1, AC074050.2, AC074212.1, AC074286.1, AC078802.1, AC078846.1, AC078929.1, AC079305.1, AC079305.3, AC079447.1, AC080013.5, AC083843.2, AC083880.1, AC083900.1, AC084018.1, AC084018.2, AC084125.1, AC084871.1, AC087164.1, AC087239.1, AC087276.2, AC087289.2, AC087388.1, AC087392.5,
AC087521.3, AC087623.2, AC087752.3, AC090229.1, AC090360.1, AC090607.5, AC090826.2, AC090844.2, AC090912.1, AC091045.1, AC091053.2, AC091062.1, AC091212.1, AC091271.1, AC091564.2, AC091564.6, AC092119.2, AC092120.1, AC092143.2, AC092279.1, AC092431.1, AC092675.2, AC092720.1, AC092807.3, AC092944.1,
AC093152.1, AC093249.2, AC093424.1, AC093503.1, AC093512.1, AC093627.3, AC093732.1, AC093752.2, AC093904.1, AC096649.1, AC096745.2, AC096920.1, AC097358.2, AC097641.2, AC098934.4, AC099508.1, AC099524.1, AC100778.1, AC100778.2, AC100778.3, AC100791.1, AC100835.1, AC103724.3, AC103925.1, AC103952.1,
AC104472.1, AC104506.1, AC104534.1, AC104662.2, AC104695.4, AC105046.1, AC105137.2, AC105219.2, AC105935.1, AC106028.2, AC106739.1, AC106874.1, AC108134.2, AC108134.3, AC108463.2, AC108488.1, AC108868.2, AC110769.2, AC111149.2, AC111182.1, AC112220.2, AC112907.1, AC112907.3, AC114271.1, AC114401.1,
AC114488.3, AC114489.1, AC114730.1, AC114803.1, AC114956.1, AC114956.3, AC115618.1, AC116025.2, AC116036.2, AC117394.2, AC118553.1, AC118658.1, AC118754.2, AC118755.2, AC119427.1, AC120024.1, AC120114.2, AC120498.9, AC121761.2, AC123595.2, AC124067.4, AC124276.1, AC125494.1, AC126755.3, AC126763.1,
AC126773.6, AC127002.2, AC127024.2, AC127024.3, AC128687.2, AC128709.1, AC128709.3, AC129492.2, AC130343.2, AC131212.1, AC131235.3, AC132217.1, AC132872.1, AC132872.2, AC133550.3, AC133552.5, AC133919.2, AC134043.2, AC134312.6, AC134349.1, AC134682.1, AC134772.1, AC135048.3, AC135050.5, AC135178.4,
AC135279.4, AC136443.3, AC136624.1, AC137590.2, AC137630.3, AC138393.3, AC138466.1, AC138466.3, AC138932.2, AC138932.5, AC139149.1, AC139530.1, AC142472.1, AC145207.7, AC145285.2, AC145285.3, AC145285.6, AC147067.1, AC211476.2, AC231533.1, AC233280.1, AC233992.1, AC233992.3, AC239799.1, AC242426.2,
AC242426.3, AC243547.2, AC243571.2, AC243585.2, AC243965.2, AC244453.2, AC245014.1, AC245014.3, AC245052.1, AC245140.2, AC246785.3, AC254629.1, AC254633.1, ACAA1, ACACA, ACACB, ACAD10, ACAD11, ACAD8, ACAD9, ACADL, ACADM, ACADS, ACADSB, ACADVL,
ACAP1, ACAP2, ACAP3, ACAT1, ACBD3, ACBD4, ACBD5, ACBD7, ACCS, ACD, ACE, ACER2, ACER3, ACIN1, ACKR2, ACLY, ACO1, ACO2, ACOT1, ACOT13, ACOT2, ACOT6, ACOT7, ACOT8, ACOT9,
ACOX1, ACOX2, ACOX3, ACP1, ACP2, ACP3, ACP6, ACSF3, ACSL1, ACSL3, ACSL4, ACSL5, ACSL6, ACSL6-AS1, ACSM1, ACSM2A, ACSM2B, ACSM3, ACSM5, ACSS2, ACSS3, ACTB, ACTG1, ACTG1P25, ACTL6A,
ACTL6B, ACTMAP, ACTN1, ACTN1-DT, ACTN2, ACTN3, ACTN4, ACTR1A, ACTR1B, ACTR2, ACTR3, ACTR3B, ACTR3C, ACTR6, ACTR8, ACVR1, ACVR2B, ACVR2B-AS1, ACY1, ACY3, ACYP1, ACYP2, AD000671.3, ADA, ADAM10,
ADAM11, ADAM15, ADAM17, ADAM22, ADAM28, ADAM29, ADAM9, ADAMTS13, ADAMTS17, ADAMTS6, ADAMTS7, ADAMTS7P4, ADAMTSL5, ADAP1, ADAP2, ADAR, ADAT1, ADAT2, ADAT3, ADCK1, ADCK5, ADCY1, ADCY10, ADCY3, ADCY6,
ADCY6-DT, ADCY7, ADCY9, ADD1, ADD3, ADD3-AS1, ADGB, ADGB-DT, ADGRA3, ADGRB2, ADGRB3, ADGRE3, ADGRF3, ADGRG1, ADGRG3, ADGRG6, ADGRL1, ADGRL1-AS1, ADGRV1, ADH4, ADH5, ADH6, ADHFE1, ADI1, ADIPOR2,
ADISSP, ADK, ADM, ADNP, ADO, ADORA2A, ADORA3, ADPGK, ADPRHL1, ADPRM, ADPRS, ADRA1A, ADRA1B, ADRA1D, ADRA2C, ADRM1, ADSL, ADSS1, AEBP2, AEN, AF111167.1, AF129075.2, AF129408.1, AF213884.3, AFAP1,
AFAP1L1, AFF1, AFF4-DT, AFG1L, AFG2A, AFG2B, AFG3L1P, AFG3L2, AFMID, AFP, AFTPH, AGAP1, AGAP1-IT1, AGAP2-AS1, AGAP3, AGBL2, AGBL5, AGBL5-AS1, AGFG1, AGFG2, AGGF1, AGK, AGK-DT, AGL, AGMAT,
AGO1, AGO2, AGO3, AGO4, AGPAT3, AGPAT5, AGPS, AGPS-DT, AGRN, AGT, AGTRAP, AGXT, AHCTF1, AHCY, AHCYL1, AHCYL2, AHDC1, AHI1, AHI1-DT, AHNAK, AHR, AHRR, AHSA1, AHSA2P, AHSG,
AIDA, AIF1, AIF1L, AIFM1, AIFM2, AIG1, AIMP1, AIMP2, AIP, AIPL1, AIRIM, AJ009632.2, AJAP1, AJM1, AJUBA, AK1, AK2, AK3, AK4, AK6, AK9, AKAIN1, AKAP1, AKAP1-DT, AKAP10,
AKAP11, AKAP13, AKAP17A, AKAP19, AKAP2, AKAP3, AKAP7, AKAP8, AKAP8L, AKAP9, AKIP1, AKIRIN1, AKIRIN2, AKR1A1, AKR1B1, AKR1C1, AKR1C3, AKR1D1, AKR7A2, AKT1, AKT1S1, AKT2, AKTIP, AL008635.1, AL008718.2,
AL009181.1, AL020996.1, AL020997.2, AL021578.1, AL021878.2, AL022157.1, AL022315.1, AL022328.1, AL023803.3, AL023806.1, AL023881.1, AL031432.3, AL031665.2, AL031710.2, AL031848.1, AL031848.2, AL033528.2, AL034428.1, AL034548.1, AL035420.3, AL035427.1, AL049597.2, AL049780.2, AL049874.3, AL050320.1,
AL080276.2, AL109614.1, AL109811.4, AL109945.1, AL109976.1, AL117332.1, AL117335.1, AL117378.2, AL118558.3, AL121761.1, AL121906.1, AL121944.1, AL132711.1, AL132712.1, AL132801.1, AL132857.1, AL133215.1, AL133396.2, AL133410.1, AL133551.1, AL136115.1, AL136131.3, AL136141.1, AL136172.1, AL136301.1,
AL136309.4, AL137060.3, AL137784.2, AL137802.2, AL137856.1, AL138762.1, AL138831.1, AL138831.2, AL138966.2, AL139035.1, AL139120.1, AL139124.1, AL139230.1, AL139246.5, AL139286.2, AL139288.1, AL139383.1, AL139384.2, AL139412.1, AL139424.1, AL139807.1, AL157371.1, AL157400.3, AL157400.5, AL157904.1,
AL158151.3, AL158152.2, AL158211.3, AL158835.2, AL160291.1, AL160313.1, AL161668.1, AL161669.1, AL161756.1, AL161772.1, AL161785.3, AL161937.1, AL162258.2, AL162274.2, AL162311.3, AL162591.2, AL162595.2, AL163953.1, AL352984.1, AL353622.2, AL353708.1, AL353708.3, AL353747.2, AL353771.1, AL353801.3,
AL353803.2, AL354861.3, AL354892.1, AL354892.2, AL355001.2, AL355075.4, AL355297.2, AL355303.1, AL355472.2, AL355482.1, AL355490.2, AL355870.1, AL356310.1, AL356441.1, AL356652.1, AL356859.1, AL357033.3, AL357078.1, AL357314.1, AL358472.3, AL358472.4, AL358473.1, AL358613.2, AL358790.1, AL358933.1,
AL359182.1, AL359258.2, AL359317.1, AL359397.1, AL359710.1, AL359711.2, AL359878.1, AL360012.1, AL360268.1, AL365295.1, AL365356.3, AL365356.4, AL365436.2, AL390066.1, AL390294.1, AL390866.1, AL391069.3, AL392172.1, AL442128.2, AL445237.1, AL445490.1, AL445645.1, AL445685.1, AL449266.1, AL450468.2,
AL450992.1, AL451085.1, AL451137.2, AL499627.1, AL512274.1, AL512604.3, AL513165.1, AL513211.1, AL513314.1, AL513320.1, AL583722.2, AL590787.1, AL591845.1, AL592166.1, AL592402.1, AL592494.2, AL596094.1, AL627230.4, AL645608.1, AL645608.7, AL645608.8, AL645939.4, AL662844.4, AL663074.1, AL691403.2,
AL691432.2, AL691482.3, AL731577.2, AL731684.1, AL732314.6, AL807740.1, AL807752.3, AL807757.2, AL844908.1, ALAD, ALAS1, ALCAM, ALDH18A1, ALDH1A2, ALDH1B1, ALDH1L1, ALDH1L1-AS2, ALDH2, ALDH3A2, ALDH3B1, ALDH4A1, ALDH5A1, ALDH6A1, ALDH7A1, ALDOA,
ALDOC, ALG1, ALG10, ALG10B, ALG11, ALG12, ALG13, ALG14, ALG1L1P, ALG1L9P, ALG2, ALG3, ALG5, ALG6, ALG8, ALKBH1, ALKBH2, ALKBH3, ALKBH3-AS1, ALKBH4, ALKBH5, ALKBH6, ALKBH7, ALKBH8, ALMS1,
ALMS1P1, ALOX12B, ALOX12P2, ALOXE3, ALPL, ALS2, ALYREF, AMACR, AMBP, AMBRA1, AMD1, AMDHD1, AMDHD2, AMER1, AMER3, AMFR, AMIGO1, AMIGO2, AMMECR1, AMMECR1L, AMN, AMN1, AMN1-AS1, AMOTL1, AMOTL2,
AMPD2, AMPD3, AMZ1, AMZ2, ANAPC1, ANAPC10, ANAPC11, ANAPC13, ANAPC15, ANAPC16, ANAPC2, ANAPC4, ANAPC5, ANAPC7, ANG, ANGEL1, ANGEL2, ANGPTL8, ANKAR, ANKEF1, ANKFY1, ANKH, ANKHD1, ANKHD1-DT, ANKHD1-EIF4EBP3,
ANKIB1, ANKLE2, ANKMY1, ANKMY2, ANKRA2, ANKRD1, ANKRD10, ANKRD11, ANKRD11-AS2, ANKRD12, ANKRD13A, ANKRD13C-DT, ANKRD13D, ANKRD16, ANKRD17, ANKRD17-DT, ANKRD18B, ANKRD2, ANKRD20A3P, ANKRD20A5P, ANKRD23, ANKRD24, ANKRD28, ANKRD29, ANKRD31,
ANKRD34A, ANKRD34C-AS1, ANKRD35, ANKRD36, ANKRD36B, ANKRD36C, ANKRD37, ANKRD39, ANKRD40, ANKRD42, ANKRD42-DT, ANKRD44, ANKRD49, ANKRD50, ANKRD52, ANKRD53, ANKRD54, ANKRD6, ANKRD62, ANKRD65, ANKRD9, ANKS1A, ANKS3, ANKS4B, ANKUB1,
ANKZF1, ANLN, ANO10, ANO3, ANO6, ANO7, ANO8, ANO9, ANP32A, ANP32B, ANP32E, ANPEP, ANTKMT, ANTXR2, ANXA11, ANXA2, ANXA2R, ANXA2R-AS1, ANXA4, ANXA5, ANXA6, ANXA9, AOC2, AOC4P, AOPEP,
AP000347.2, AP000350.5, AP000640.1, AP000692.2, AP000757.2, AP000769.2, AP000781.1, AP000894.4, AP000936.1, AP000944.1, AP001062.2, AP001107.5, AP001160.2, AP001160.3, AP001178.1, AP001267.1, AP001267.2, AP001269.4, AP001363.1, AP001412.1, AP001432.1, AP001437.1, AP001453.1, AP001469.3, AP001496.2,
AP001893.3, AP001922.6, AP001972.4, AP002358.1, AP002433.1, AP002478.2, AP002761.2, AP002761.4, AP003031.1, AP003064.1, AP003068.1, AP003119.3, AP003128.1, AP003306.1, AP003419.2, AP003419.3, AP005137.2, AP005203.1, AP005329.3, AP005482.3, AP1AR, AP1B1, AP1G1, AP1G2, AP1M1,
AP1M2, AP1S1, AP1S2, AP1S3, AP2A1, AP2A2, AP2B1, AP2M1, AP2S1, AP3B1, AP3B2, AP3D1, AP3M1, AP3M2, AP3S1, AP3S2, AP4B1, AP4E1, AP4M1, AP4S1, AP5B1, AP5M1, AP5S1, AP5Z1, APAF1,
APBA1, APBA3, APBB1, APBB2, APBB3, APC, APC2, APEH, APEX1, APEX2, APH1A, API5, APLF, APLP1, APLP2, APMAP, APOA1, APOA2, APOA5, APOB, APOBEC3B, APOBEC3C, APOBEC3D, APOBEC3F, APOBEC3G,
APOC2, APOC3, APOF, APOH, APOL1, APOL2, APOL6, APOO, APOOL, APP, APP-DT, APPBP2, APPL2, APRT, APTR, APTX, AQP10, AQP6, AQP7, AQR, ARAF, ARAP1, ARB2A, ARC, AREL1,
ARF3, ARF4, ARF5, ARF6, ARFGAP1, ARFGAP2, ARFGEF1, ARFGEF1-DT, ARFGEF2, ARFIP1, ARFIP2, ARFRP1, ARG2, ARGLU1, ARHGAP1, ARHGAP11A, ARHGAP11B-DT, ARHGAP12, ARHGAP17, ARHGAP18, ARHGAP21, ARHGAP22, ARHGAP23, ARHGAP24, ARHGAP25,
ARHGAP26, ARHGAP27, ARHGAP29, ARHGAP29-AS1, ARHGAP33, ARHGAP4, ARHGAP40, ARHGAP42, ARHGAP42-AS1, ARHGAP44, ARHGAP45, ARHGDIA, ARHGEF1, ARHGEF10L, ARHGEF12, ARHGEF16, ARHGEF17, ARHGEF17-AS1, ARHGEF18, ARHGEF19, ARHGEF2, ARHGEF2-AS1, ARHGEF25, ARHGEF26, ARHGEF26-AS1,
ARHGEF28, ARHGEF3, ARHGEF37, ARHGEF39, ARHGEF7, ARID1A, ARID1B, ARID2, ARID3A, ARID3B, ARID4A, ARID4B, ARID5A, ARID5B, ARIH1, ARIH2, ARIH2OS, ARK2N, ARL1, ARL13B, ARL14, ARL14EP, ARL16, ARL17A, ARL2,
ARL2-SNX15, ARL2BP, ARL3, ARL4A, ARL5A, ARL5B, ARL6, ARL6IP1, ARL6IP4, ARL6IP5, ARL6IP6, ARL8A, ARL8B, ARMC1, ARMC10, ARMC12, ARMC2, ARMC3, ARMC5, ARMC6, ARMC7, ARMC8, ARMC9, ARMCX3, ARMCX5,
ARMCX5-GPRASP2, ARMH3, ARMH4, ARNT, ARPC1A, ARPC1B, ARPC2, ARPC3, ARPC5L, ARPIN, ARPIN-AP3S2, ARPP19, ARRB1, ARRB2, ARRDC1, ARRDC1-AS1, ARRDC2, ARRDC3, ARRDC3-AS1, ARRDC4, ARSA, ARSB, ARSG, ARSH, ARSK,
ARSL, ART4, ART5, ARV1, ARX, AS3MT, ASAH1, ASAH2B, ASAP1, ASAP2, ASAP3, ASB1, ASB15-AS1, ASB16-AS1, ASB6, ASB7, ASB8, ASCC1, ASCC2, ASCC3, ASF1A, ASF1B, ASGR1, ASGR2, ASH1L,
ASH2L, ASIC1, ASIC3, ASL, ASNS, ASNSD1, ASPH, ASPHD1, ASPM, ASPNAT, ASPSCR1, ASS1, ASTE1, ASTL, ASTN2, ASXL1, ASXL2, ATAD1, ATAD2, ATAD2B, ATAD3A, ATAD3B, ATAD3C, ATAD5, ATAT1,
ATE1, ATF1, ATF2, ATF3, ATF4, ATF5, ATF6, ATF6-DT, ATF6B, ATF7, ATF7-NPFF, ATF7IP2, ATG10, ATG101, ATG12, ATG13, ATG14, ATG16L1, ATG16L2, ATG2A, ATG3, ATG4A, ATG4B, ATG4C, ATG5,
ATG7, ATG9A, ATIC, ATL1, ATL2, ATM, ATMIN, ATN1, ATOH8, ATOSA, ATOSB, ATOX1, ATP11A, ATP11B, ATP13A1, ATP13A2, ATP13A3, ATP13A4, ATP1A1, ATP1A1-AS1, ATP1B1, ATP1B3, ATP23, ATP2A2, ATP2B1,
ATP2B4, ATP2C1, ATP5F1A, ATP5F1B, ATP5F1C, ATP5F1D, ATP5F1E, ATP5IF1, ATP5MC1, ATP5MC2, ATP5MC3, ATP5ME, ATP5MF, ATP5MF-PTCD1, ATP5MG, ATP5MJ, ATP5MK, ATP5PB, ATP5PD, ATP5PF, ATP5PO, ATP6AP2, ATP6V0A1, ATP6V0A2, ATP6V0B,
ATP6V0C, ATP6V0CP3, ATP6V0D1, ATP6V0D1-DT, ATP6V0E1, ATP6V0E2, ATP6V0E2-AS1, ATP6V1A, ATP6V1B1-AS1, ATP6V1B2, ATP6V1C1, ATP6V1D, ATP6V1E1, ATP6V1E2, ATP6V1F, ATP6V1G1, ATP6V1G2, ATP6V1G2-DDX39B, ATP6V1H, ATP7A, ATP7B, ATP8A1, ATP8B1-AS1, ATP8B2, ATP8B3,
ATP9B, ATPAF1, ATPSCKMT, ATRAID, ATRN, ATRX, ATXN1, ATXN10, ATXN1L, ATXN2, ATXN2L, ATXN3, ATXN7, ATXN7L1, ATXN7L2, ATXN7L3, AUNIP, AUP1, AURKA, AURKAIP1, AURKB, AUTS2, AVIL, AVL9, AVPI1,
AVPR1B, AVPR1B-DT, AXDND1, AXIN1, AXIN2, AZGP1, AZI2, AZIN1, AZIN2, B2M, B3GALNT2, B3GALT6, B3GALT9, B3GAT3, B3GLCT, B3GNT2, B3GNT3, B3GNT5, B3GNT8, B4GALNT1, B4GALT1, B4GALT1-AS1, B4GALT2, B4GALT3, B4GALT4,
B4GALT5, B4GALT7, B4GAT1, B4GAT1-DT, B9D1, BABAM1, BABAM2, BACC1, BACE1, BACH2, BAD, BAG1, BAG3, BAG4, BAG5, BAG6, BAHCC1, BAHD1, BAIAP2, BAIAP2-DT, BAIAP2L1, BAIAP3, BAK1, BAMBI, BANF1,
BANP, BAP1, BARD1, BARHL1, BATF2, BATF3, BAX, BAZ1A-AS1, BAZ1B, BAZ2A, BAZ2B, BBC3, BBIP1, BBLN, BBOF1, BBOX1, BBS1, BBS10, BBS12, BBS2, BBS4, BBS5, BBS7, BBS7-DT, BBX,
BCAM, BCAN-AS2, BCAP29, BCAP31, BCAR1, BCAR3, BCAS1, BCAS2, BCAS3, BCAT1, BCAT2, BCCIP, BCDIN3D, BCDIN3D-AS1, BCKDHA, BCKDHB, BCKDK, BCL10, BCL2L1, BCL2L11, BCL2L12, BCL2L13, BCL2L2, BCL2L2-PABPN1, BCL3,
BCL6, BCL6B, BCL7A, BCL7B, BCL7C, BCL9, BCL9L, BCLAF1, BCO2, BCOR, BCORL1, BCR, BCRP2, BCRP3, BCS1L, BCYRN1, BDH1, BDH2, BDNF-AS, BDP1, BECN1, BEND3, BEND5, BEND6, BEST1,
BEST3, BET1, BET1L, BEX1, BFAR, BFSP1, BHLHA15, BHLHE40, BHLHE40-AS1, BHMT2, BICD1, BICD2, BICDL1, BICDL2, BICRA, BICRA-AS2, BICRAL, BID, BIN1, BIN3, BIRC2, BIRC3, BIRC5, BIRC6, BIRC7,
BISPR, BIVM, BKGD, BLACAT1, BLCAP, BLM, BLOC1S1, BLOC1S2, BLOC1S3, BLOC1S4, BLOC1S5, BLOC1S5-TXNDC5, BLOC1S6, BLTP2, BLTP3B-DT, BLVRA, BLZF1, BMERB1, BMF, BMI1, BMP1, BMP4, BMP8B, BMPR1A, BMPR2,
BMS1, BMS1P1, BMS1P4, BMS1P4-AGAP5, BNIP1, BNIP2, BNIP3, BNIP3L, BOD1, BOD1L1, BOK, BOLA1, BOLA3, BOLA3-DT, BOP1, BORA, BORCS5, BORCS7, BORCS8, BPHL, BPIFB2, BPNT1, BPNT2, BPTF, BRAP,
BRAT1, BRCA1, BRCA2, BRD1, BRD10, BRD2, BRD3, BRD3OS, BRD4, BRD7, BRD8, BRD9, BRF1, BRF2, BRI3, BRI3BP, BRICD5, BRIP1, BRIX1, BRK1, BRME1, BRMS1, BROX, BRPF1, BRPF3,
BRSK1, BRSK2, BRWD1, BRWD3, BSCL2, BSDC1, BSG, BSN, BSN-DT, BST2, BSX, BTBD1, BTBD10, BTBD16, BTBD18, BTBD19, BTBD2, BTBD3, BTBD6, BTBD7, BTBD8, BTD, BTF3, BTF3L4, BTG1,
BTG2, BTG2-DT, BTG3, BTK, BTN2A3P, BTNL12P, BTRC, BUB1, BUB1B, BUB3, BUD13, BUD13-DT, BUD23, BUD31, BX284668.6, BX323046.1, BYSL, BZW1, BZW1-AS1, BZW2, C10orf143, C10orf88, C10orf88B, C10orf95-AS1, C11orf24,
C11orf52, C11orf58, C11orf65, C11orf68, C11orf71, C11orf97, C11orf98, C12orf43, C12orf57, C12orf60, C12orf75, C12orf76, C14orf119, C14orf93, C15orf40, C15orf61, C16orf46, C16orf86, C16orf89, C16orf95, C16orf95-DT, C17orf100, C17orf114, C17orf67, C17orf75,
C18orf32, C18orf54, C19orf12, C19orf25, C19orf33, C19orf38, C19orf44, C19orf47, C19orf48P, C19orf53, C19orf73, C1D, C1GALT1C1L, C1orf105, C1orf122, C1orf159, C1orf167, C1orf174, C1orf198, C1orf210, C1orf220, C1orf35, C1orf50, C1orf52, C1orf56,
C1orf74, C1QBP, C1QL1, C1QL4, C1QTNF1, C1QTNF1-AS1, C1QTNF6, C1RL, C1RL-AS1, C1S, C2, C20orf204, C20orf96, C21orf58, C21orf91, C22orf23, C22orf39, C22orf46P, C2CD2, C2CD2L, C2CD3, C2CD4A, C2CD5, C2orf15, C2orf42,
C2orf68, C2orf69, C2orf72, C2orf76, C2orf92, C3, C3orf38, C3orf49, C3orf52, C3orf86P, C4BPA, C4BPB, C4orf33, C4orf46, C5AR1, C5orf15, C5orf22, C5orf24, C5orf34, C5orf47, C5orf63, C6orf120, C6orf136, C6orf47, C6orf52,
C6orf62, C6orf89, C7orf25, C7orf57, C8B, C8G, C8orf33, C8orf44, C8orf48, C8orf58, C8orf76, C8orf82, C9, C9orf163, C9orf43, C9orf72, C9orf78, C9orf85, CA11, CA12, CA13, CA2, CA5A, CA8, CAAP1,
CAB39, CAB39L, CABIN1, CABLES1, CABLES2, CABP1, CABP1-DT, CACNA1A, CACNA1D, CACNA1G, CACNA2D4, CACNB1, CACNB4, CACNG2, CACNG4, CACTIN, CACUL1, CACYBP, CAD, CADM1, CADPS, CADPS2, CAGE1, CALB1, CALCOCO1,
CALCOCO2, CALD1, CALM1, CALM2, CALM3, CALML4, CALR, CALR3, CALU, CAMK2B, CAMK2D, CAMK2G, CAMKK1, CAMKK2, CAMKMT, CAMLG, CAMSAP1, CAMSAP2, CAMSAP3, CAMTA1, CAMTA2, CAND1, CANT1, CANX, CAP1,
CAP2, CAPG, CAPN1, CAPN1-AS1, CAPN10, CAPN10-DT, CAPN12, CAPN14, CAPN5, CAPN7, CAPNS1, CAPRIN1, CAPRIN2, CAPS2, CAPZA1, CAPZA2, CAPZB, CARD10, CARD19, CARD8, CARD9, CARF, CARM1, CARMIL1, CARMIL2,
CARMIL2P1, CARNMT1, CARS1, CARS2, CASC11, CASC2, CASC3, CASC9, CASKIN2, CASP10, CASP2, CASP3, CASP4, CASP6, CASP7, CASP8, CASP8AP2, CASP9, CAST, CASTOR1, CASTOR2, CASTOR3P, CASZ1, CAT, CATIP,
CATSPER2P1, CATSPER4, CATSPERD, CATSPERG, CAV1, CAVIN2, CBFA2T2, CBFA2T3, CBFB, CBL, CBLB, CBLC, CBLL1, CBLL1-AS1, CBLN3, CBR1, CBR3-AS1, CBS, CBX1, CBX3, CBX3P2, CBX4, CBX5, CBX7, CBX8,
CBY1, CC2D1A, CC2D1B, CC2D2B, CCAR1, CCAR2, CCDC102B, CCDC106, CCDC107, CCDC110, CCDC112, CCDC117, CCDC12, CCDC121, CCDC122, CCDC124, CCDC125, CCDC126, CCDC127, CCDC13-AS1, CCDC137, CCDC14, CCDC142, CCDC144A, CCDC144CP,
CCDC144NL, CCDC146, CCDC148, CCDC15, CCDC150, CCDC154, CCDC157, CCDC159, CCDC162P, CCDC17, CCDC170, CCDC171, CCDC174, CCDC177, CCDC18, CCDC183, CCDC186, CCDC191, CCDC192, CCDC194, CCDC196, CCDC198, CCDC22, CCDC24, CCDC25,
CCDC28A, CCDC28A-AS1, CCDC28B, CCDC30, CCDC32, CCDC34, CCDC38, CCDC39-AS1, CCDC40, CCDC42, CCDC43, CCDC47, CCDC51, CCDC57, CCDC59, CCDC6, CCDC61, CCDC66, CCDC69, CCDC7, CCDC71, CCDC74B, CCDC77, CCDC82, CCDC83,
CCDC85A, CCDC86, CCDC86P2, CCDC87, CCDC88A, CCDC88B, CCDC88C, CCDC88C-DT, CCDC9, CCDC90B, CCDC91, CCDC92, CCDC92B, CCDC97, CCDC9B, CCER1, CCHCR1, CCL15, CCL20, CCL26, CCL27, CCL3-AS1, CCM2, CCN1, CCN2,
CCNA2, CCNB1, CCNB2, CCNC, CCND1, CCND3, CCNDBP1, CCNE2, CCNF, CCNG1, CCNG2, CCNH, CCNI, CCNJ, CCNJL, CCNK, CCNL1, CCNL2, CCNT1, CCNT2, CCNY, CCNYL1, CCP110, CCPG1, CCR1,
CCR10, CCR7, CCS, CCSAP, CCT2, CCT3, CCT4, CCT5, CCT6A, CCT6B, CCT6P1, CCT6P3, CCT7, CCT8, CCZ1, CCZ1B, CCZ1P1, CD101-AS1, CD163L1, CD164, CD19, CD22, CD24, CD247, CD27-AS1,
CD274, CD276, CD2BP2, CD300LG, CD320, CD36, CD37, CD3D, CD40, CD46, CD55, CD59, CD6, CD63, CD63-AS1, CD68, CD72, CD74, CD80, CD8A, CDADC1, CDAN1, CDC14A, CDC14B, CDC16,
CDC20, CDC20-DT, CDC20B, CDC23, CDC25A, CDC25B, CDC25C, CDC26, CDC34, CDC37, CDC37L1, CDC37L1-DT, CDC40, CDC42, CDC42BPA, CDC42BPG, CDC42EP1, CDC42EP2, CDC42EP4, CDC42SE1, CDC42SE2, CDC45, CDC50A, CDC5L, CDC6,
CDC7, CDC73, CDCA2, CDCA3, CDCA4, CDCA5, CDCA7, CDCA8, CDCP2, CDH1, CDH13-AS2, CDH15, CDH2, CDH22, CDH23, CDH24, CDH4, CDHR2, CDHR3, CDIN1, CDIP1, CDIPT, CDIPTOSP, CDK1, CDK11A,
CDK11B, CDK12, CDK13, CDK18, CDK19, CDK2, CDK2AP1, CDK2AP2, CDK3, CDK4, CDK5, CDK5RAP1, CDK5RAP2, CDK5RAP3, CDK6, CDK6-AS1, CDK7, CDK8, CDK9, CDKAL1, CDKL1, CDKL3, CDKL4, CDKL5, CDKN1A,
CDKN1B, CDKN2AIP, CDKN2B, CDKN2C, CDKN2D, CDKN3, CDPF1, CDR2, CDR2-DT, CDRT15P3, CDS1, CDS2, CDT1, CDV3, CDYL, CDYL-AS1, CDYL2, CEACAM1, CEACAM16-AS1, CEBPA, CEBPA-DT, CEBPB, CEBPB-AS1, CEBPD, CEBPG,
CEBPZ, CELF1, CELSR1, CELSR3, CEMIP, CEMIP2, CEMP1, CENATAC, CENPA, CENPB, CENPBD1P, CENPC, CENPE, CENPF, CENPH, CENPI, CENPK, CENPL, CENPM, CENPO, CENPP, CENPQ, CENPS, CENPS-CORT, CENPT,
CENPU, CENPW, CENPX, CEP104, CEP112, CEP120, CEP126, CEP128, CEP131, CEP135, CEP152, CEP162, CEP164, CEP170, CEP170B, CEP19, CEP192, CEP20, CEP250, CEP290, CEP295, CEP350, CEP41, CEP43, CEP44,
CEP55, CEP57, CEP57L1, CEP63, CEP68, CEP70, CEP72, CEP76, CEP78, CEP83, CEP83-DT, CEP85, CEP89, CEP95, CEP97, CEPT1, CERCAM, CERK, CERS2, CERS4, CERS5, CERS6, CERT1, CES2, CES3,
CES4A, CES5A, CETN2, CETN3-AS1, CFAP119, CFAP126, CFAP144, CFAP157, CFAP184, CFAP20, CFAP206, CFAP210, CFAP221, CFAP263, CFAP276, CFAP298, CFAP298-TCP10L, CFAP299, CFAP36, CFAP410, CFAP418, CFAP43, CFAP46, CFAP52, CFAP53,
CFAP54, CFAP57, CFAP58, CFAP58-DT, CFAP61, CFAP65, CFAP65-AS1, CFAP68, CFAP69, CFAP70, CFAP74, CFAP77, CFAP90, CFAP92, CFAP96, CFAP97, CFAP97P1, CFAP99, CFB, CFDP1, CFI, CFL1, CFL1P1, CFL2, CFLAR,
CFLAR-AS1, CGAS, CGB1, CGB2, CGGBP1, CGN, CGRRF1, CHAF1A, CHAF1B, CHCHD1, CHCHD10, CHCHD2, CHCHD3, CHCHD4, CHCHD5, CHCHD6, CHCHD7, CHCT1, CHD1, CHD1L, CHD2, CHD3, CHD4, CHD6, CHD7,
CHD8, CHD9, CHDH, CHEK1, CHEK2, CHERP, CHFR, CHIC2, CHID1, CHILL1, CHKA, CHKB, CHKB-CPT1B, CHKB-DT, CHLSN, CHM, CHML, CHMP1A, CHMP1B, CHMP2A, CHMP2B, CHMP3, CHMP4A, CHMP4B, CHMP4C,
CHMP5, CHMP6, CHMP7, CHN1, CHN2, CHORDC1, CHP1, CHPF, CHPF2, CHPT1, CHRAC1, CHRD, CHRM1-AS1, CHRNA2, CHRNA4, CHRNB1, CHRNB2, CHRNE, CHST12, CHST15, CHST6, CHST8, CHSY1, CHTF18, CHTF8,
CHTOP, CHUK, CHURC1, CHURC1-FNTB, CIAO1, CIAO2A, CIAO2B, CIAO3, CIAPIN1, CIB2, CIB4, CIBAR2, CIC, CIDEC, CIDECP1, CILK1, CIMAP3, CIMIP2C, CIMIP5, CIMIP6, CINP, CIP2A, CIPC, CIRBP, CIRSR,
CISD1, CISD2, CISD3, CISH, CIT, CITED1, CITED2, CITED4, CIZ1, CKAP2, CKAP2-DT, CKAP2L, CKAP4, CKAP5, CKB, CKLF, CKLF-CMTM1, CKMT2-AS1, CKS1B, CKS2, CLASP1, CLASP2, CLASRP, CLBA1, CLCC1,
CLCF1, CLCN2, CLCN3, CLCN5, CLCN6, CLCN7, CLDN12, CLDN14, CLDN14-AS1, CLDN15, CLDN19, CLDN23, CLDN6, CLDN7, CLDND1, CLDND1-AS1, CLEC16A, CLEC2D, CLGN, CLHC1, CLIC1, CLIC3, CLIC4, CLINT1, CLIP1,
CLIP2, CLK1, CLK2, CLK3, CLK4, CLN3, CLN5, CLN6, CLN8, CLN8-AS1, CLNS1A, CLOCK, CLP1, CLPB, CLPP, CLPSL2, CLPTM1, CLPTM1L, CLPX, CLSPN, CLSTN1, CLSTN3, CLTC, CLU, CLUH,
CLUHP3, CLUL1, CMBL, CMC2, CMIP, CMTM3, CMTM4, CMTM6, CMTM8, CMTR1, CMTR2, CNBP, CNDP2, CNEP1R1, CNGA4, CNGB1, CNIH1, CNIH2, CNIH3, CNIH4, CNKSR3, CNN2, CNN3, CNNM2, CNNM3,
CNNM4, CNOT1, CNOT10, CNOT11, CNOT12, CNOT2, CNOT3, CNOT4, CNOT6, CNOT6L, CNOT7, CNOT8, CNOT9, CNPPD1, CNPY2, CNPY4, CNST, CNTD1, CNTN2, CNTNAP1, CNTNAP2, CNTNAP5, CNTNAP5-DT, CNTRL, CNTROB,
COA1, COA3, COA4, COA5, COA6, COA6-AS1, COA7, COA8, COASY, COBL, COBLL1, COG1, COG2, COG3, COG4, COG5, COG6, COG7, COG8, COIL, COL12A1, COL16A1, COL18A1, COL18A1-AS2, COL27A1,
COL4A1, COL4A6, COL6A4P1, COL7A1, COL9A2, COLCA1, COLEC11, COLGALT1, COMMD1, COMMD10, COMMD2, COMMD3, COMMD3-BMI1, COMMD4, COMMD5, COMMD6, COMMD7, COMMD8, COMMD9, COMT, COMTD1, COP1, COPA, COPB1, COPB2,
COPB2-DT, COPE, COPG1, COPG2, COPRS, COPS2, COPS4, COPS5, COPS6, COPS7A, COPS7B, COPS8, COPS8-DT, COPS9, COPZ1, COPZ2, COQ10A, COQ10B, COQ2, COQ3, COQ4, COQ5, COQ6, COQ7, COQ7-DT,
COQ8A, COQ8B, COQ9, CORO1A, CORO1B, CORO1C, CORO2A, CORO6, CORO7, CORO7-PAM16, COSMOC, COX10, COX10-DT, COX11, COX14, COX15, COX16, COX17, COX19, COX20, COX4I1, COX5A, COX5B, COX6A1, COX6B1,
COX6C, COX6CP7, COX7A2L, COX7C, COXFA4, COXFA4L2, COXFA4L3, CP, CPA5, CPAMD8, CPAP, CPB2, CPB2-AS1, CPD, CPE, CPEB2, CPEB2-DT, CPEB3, CPEB4, CPED1, CPLANE1, CPLANE2, CPLX1, CPLX2, CPLX3,
CPN2, CPNE1, CPNE2, CPNE3, CPNE8, CPOX, CPQ, CPS1, CPSF1, CPSF2, CPSF3, CPSF4, CPSF4L, CPSF6, CPSF7, CPT1B, CPT2, CPTP, CPVL, CR2, CRABP2, CRACD, CRACR2B, CRADD, CRAMP1
